# juvenile polyposis syndrome

Organism: Rattus norvegicus
Source: Alliance of Genome Resources disease annotations
Evidence codes: IEA electronic annotation

A gastrointestinal system disease that is characterized by predisposition to hamartomatous benign polyps in the gastrointestinal tract, specifically in the stomach, small intestine, colon, and rectum.

Associated genes (14):
- Acvr2b (activin A receptor type 2B): implicated via orthology, IEA based on put (Dme)
- Hivep2 (HIVEP zinc finger 2): implicated via orthology, IEA based on shn (Dme)
- Dusp10 (dual specificity phosphatase 10): implicated via orthology, IEA based on puc (Dme)
- Smad9 (SMAD family member 9): implicated via orthology, IEA based on Mad (Dme)
- Bmpr1b (bone morphogenetic protein receptor type 1B): implicated via orthology, IEA based on tkv (Dme)
- Smad5 (SMAD family member 5): implicated via orthology, IEA based on Mad (Dme)
- Smad4 (SMAD family member 4): implicated via orthology, IEA based on Med (Dme), SMAD4 (Hsa), Smad4 (Mmu)
- Bmp2 (bone morphogenetic protein 2): implicated via orthology, IEA based on dpp (Dme)
- Hivep3 (HIVEP zinc finger 3): implicated via orthology, IEA based on shn (Dme)
- Bmpr1a (bone morphogenetic protein receptor type 1A): implicated via orthology, IEA based on BMPR1A (Hsa), Bmpr1a (Mmu), tkv (Dme)
- Bmp4 (bone morphogenetic protein 4): implicated via orthology, IEA based on dpp (Dme)
- Hivep1 (HIVEP zinc finger 1): implicated via orthology, IEA based on shn (Dme)
- Acvr2a (activin A receptor type 2A): implicated via orthology, IEA based on put (Dme)
- Smad1 (SMAD family member 1): implicated via orthology, IEA based on Mad (Dme)

Identifier: DOID:0050787
Synonyms: BMPR1A-related juvenile polyposis; familial polyposis of entire gastrointestinal tract; GENERALIZED JUVENILE POLYPOSIS/JUVENILE POLYPOSIS COLI; JIP; JPS; juvenile intestinal polyposis
Parent terms: is a autosomal dominant disease; is a Cronkhite-Canada syndrome; is a Hereditary Neoplastic Syndromes
Child terms with annotated genes: juvenile polyposis-hereditary hemorrhagic telangiectasia syndrome (1)
